Organism: Mus musculus
Source: MSigDB 2026.2.Mm, Mammalian Phenotype Ontology

Members (35):
- Abcg5 (ATP binding cassette subfamily G member 5)
- Add2 (adducin 2)
- Ampd3 (adenosine monophosphate deaminase 3)
- Ank1 (ankyrin 1, erythroid)
- Aqp9 (aquaporin 9)
- Atp4a (ATPase, H+/K+ exchanging, gastric, alpha polypeptide)
- Bnip3l (BCL2/adenovirus E1B interacting protein 3-like)
- Cd24a (CD24a antigen)
- Cd59a (CD59a antigen)
- Dmtn (dematin actin binding protein)
- Eif2ak1 (eukaryotic translation initiation factor 2 alpha kinase 1)
- Exoc6 (exocyst complex component 6)
- Fech (ferrochelatase)
- Gpi1 (glucose-6-phosphate isomerase 1)
- Kcnn4 (potassium intermediate/small conductance calcium-activated channel, subfamily N, member 4)
- Klf1 (Kruppel-like transcription factor 1 (erythroid))
- Lcat (lecithin cholesterol acyltransferase)
- Man2a1 (mannosidase 2, alpha 1)
- Mfsd2b (MFSD2 lysolipid transporter B, sphingolipid)
- Nckap1l (NCK associated protein 1 like)
- Nek1 (NIMA (never in mitosis gene a)-related expressed kinase 1)
- Pfkm (phosphofructokinase, muscle)
- Piezo1 (piezo-type mechanosensitive ion channel component 1)
- Pklr (pyruvate kinase liver and red blood cell)
- Ppp1r15a (protein phosphatase 1, regulatory subunit 15A)
- Prkaa1 (protein kinase, AMP-activated, alpha 1 catalytic subunit)
- Prkab1 (protein kinase, AMP-activated, beta 1 non-catalytic subunit)
- Rasa3 (RAS p21 protein activator 3)
- Sgms2 (sphingomyelin synthase 2)
- Slc11a2 (solute carrier family 11 (proton-coupled divalent metal ion transporters), member 2)
- Slc4a1 (solute carrier family 4 (anion exchanger), member 1)
- Spta1 (spectrin alpha, erythrocytic 1)
- Sptb (spectrin beta, erythrocytic)
- Uros (uroporphyrinogen III synthase)
- Vps13a (vacuolar protein sorting 13A)

Gene set: MP_HEMOLYSIS
destruction of erythrocytes such that hemoglobin is released from the cells; may occur by many different causal agents such as antibodies, bacteria, chemicals, temperature, and changes in tonicity
Exact source: MP:0010163
